GO term: synaptic signaling via neuropeptide
Species: Bos taurus
Database: Gene Ontology annotations
Description: Cell-cell signaling to or from a synapse, mediated by a peptide.
Identifier: GO:0099538
Parent terms: is a synaptic signaling
Aspect: biological process
Evidence codes: IBA biological aspect of ancestor; IEA electronic annotation

Genes annotated directly (4):
- GRID2 (glutamate ionotropic receptor delta type subunit 2): involved in, IEA
- NPY (neuropeptide Y): involved in, IEA
- VGF (VGF nerve growth factor inducible): involved in, IBA
- GRM1 (glutamate metabotropic receptor 1): involved in, IEA
